Osteoblast, Bone
Mus musculus, CellMarker 2.0

Cell Ontology: CL:0000062
Papers: Lkb1 deletion in periosteal mesenchymal progenitors induces osteogenic tumors through mTORC1 activation. The Journal of clinical investigation 2019 (PMID 30830877) | Inhibition of CRY2 by STAT3/miRNA-7-5p Promotes Osteoblast Differentiation through Upregulation of CLOCK/BMAL1/P300 Expression. Molecular therapy. Nucleic acids 2020 (PMID 31982773) | Hypoxia-inducible factor-2α mediates senescence-associated intrinsic mechanisms of age-related bone loss. Experimental & molecular medicine 2021 (PMID 33811248)
Tissue: Bone
Condition: normal

Marker genes (7):
- OCN: experiment (PMID 31982773)
- Sp7 (Sp7 transcription factor 7): experiment (PMID 30830877)
- Alpl (alkaline phosphatase, liver/bone/kidney): reported as ALP; experiment (PMID 31982773)
- Col1a1 (collagen, type I, alpha 1): experiment (PMID 31982773)
- Ocn: experiment (PMID 33811248)
- Runx2 (runt related transcription factor 2): experiment (PMID 31982773, 33811248)
- Spp1 (secreted phosphoprotein 1): experiment (PMID 30830877)
